Organism: Homo sapiens
Source: Harmonizome dataset Klijn et al., Nat. Biotechnol., 2015 Cell Line Gene Expression Profiles
Set type: cell line
Association: gene-cell line associations by differential expression of gene across cell lines
Measurement: gene expression by RNA-seq

High expression (1639):
ITGAX, LOC100507419, CISH, CD101, PSTPIP1, MMP25, RGL4, ALS2, NCF2, ARRB2, OSCAR, TATDN3, MAST3, STING1, PNP, ITGAM, RAB37, STX8, MFSD1, TFAP2E, AMY2B, PSMA3-AS1, NSMAF, ACBD6, FBXL5,
C19orf38, TSEN15, SIRPB2, SREK1IP1, CDKN2D, RNF130, ASPHD2, GNA15, CWC27, HCST, UBXN8, NACA, CARD8, LOC100507507, PILRA, AGTPBP1, CHCHD7, DNAJC7, NPIPB4, PIGB, ROPN1L, N4BP2L2-IT2, JUND, NPIPA3, SLC4A5,
RAB29, GMFG, ULBP1, SYTL1, NOP10, TRAPPC5, PGPEP1, NACA4P, FRAT1, TNFSF12-TNFSF13, RHOG, C3orf62, CCDC22, RPL15, RGS10, RGS19, ARPC3, IL17RA, JDP2, C1RL, NPIPA2, RPS6KA1, FAM228B, CYP2R1, TPM3,
ADCY4, ITGB2, SNORA24, PTAFR, SLC17A7, AGTRAP, SH3BGRL3, SYNE3, PTPRE, RAC2, TOP1MT, LYL1, BCL2L2-PABPN1, ARL8B, ALPK1, SH3BGRL, MYO1F, AGO4, HSD17B11, PRH1, FOXP3, ZNF117, ABRACL, MT-TL1, TNFSF13,
LOC401320, PABPN1, ZNF14, DENND1C, OSTF1, DOK3, GABARAP, HPS1, DENND4B, SNRK, CDC42, ARHGDIB, TSNAX, MAPKAPK3, LPAR6, PYGL, TNFAIP8L2-SCNM1, SPHAR, ADISSP, TRIR, R3HDM4, WAS, PKIB, CRYGS, MIR4271,
LAT2, CFAP119, KCNN1, SYCP3, LPAR2, HHEX, FAM204A, CDC37, RASSF2, VPS37A, MT-TG, APOBR, ZNF692, PTP4A3, MIR23AHG, RASSF4, MCMDC2, IFITM2, EXOSC7, SDCCAG8, RASSF1, SEC31B, N4BP2L1, SCNM1, TWF2,
RPL26, NAIP, GCA, KANSL1-AS1, RUNX1, PCDH12, LRRC8D, FAM32A, SNORD10, RPL36, MT-TH, LPCAT2, RCBTB2, LRRFIP1, FAM241A, VSIR, MTMR7, SLC9B2, MT-TK, MSRA, RC3H1, LOC100505991, PLCB2, MT-TS2, DESI1,
LOC730257, ADAM32, COP1, SMIM30, SSBP4, IDUA, MUSTN1, TMOD4, HEBP2, EPCIP-AS1, ZNF700, GTPBP2, SNORA67, N4BP2L2, STK11, GFI1, FHL3, F8, MT-TQ, EIF4EBP1, KLHL2, MIR3682, MXD1, ZDHHC3, ZNF438,
DENND3, LEPROTL1, USP6, MT-TF, LINC00539, THOC7, PIM1, PACC1, GAS5-AS1, SYF2, CSF1R, UBA52, LRP3, LOC100049716, TENT2, TRIB3, PPP1R27, SBF2-AS1, SNHG6, TGFBR1, MAN2B1, NFATC3, WAC-AS1, OTULINL, FYRD1,
FCGRT, ARHGAP9, ETV6, MIRLET7D, MT-TI, INKA1, PPP3CB, KIF28P, AP4B1, LENG9, RCOR3, SNHG3, PIKFYVE, ANP32B, PYCR2, ATG16L2, CNPY3, SLC25A41, CIRSR, ZNF333, ARRDC4, CNOT8, PLB1, NBR2, ARHGEF1,
SAXO2, ADGRE5, WDR83OS, TUBE1, ATF4, CDKN1A, HDDC3, C1orf56, C1orf162, CORO1A, FP6628, PLAC8L1, RHOA, MROH7-TTC4, RNF146, TNFSF13B, AK2, NUDT17, GOLGA8B, CHPT1, SUGP1, NPL, ZNF25, TIPE1, WNT10B,
NRGN, MT-TL2, NPIPB11, BABAM2, YJU2B, EIF3D, WDR37, CPT1B, PPIEL, ITGAL, MT-TA, RELT, RPS10P7, NRBF2, OSGEP, LINC00921, LYSMD2, RAB24, GOLGA8A, MIER2, SAPCD1, SP100, GLIPR2, GNG10, VAMP8,
WDR83, LINC00482, LTB4R, RFLNB, C8orf44, TNFRSF10B, ADAT2, AGER, AP4B1-AS1, SYNGR1, HNRNPU, CEP120, UQCRB, NPIPB5, SNHG32, CELF6, TMBIM4, PTPN7, HDDC2, MT-TR, SAXO4, LOC100506844, GMIP, IRF2BP2, TRIM22,
TGFBR3L, DNAH1, CFAP58, MT-TD, CCDC73, CAPZA1, KIAA0930, LGALS9, ANKS1B, LOC648771, CTDNEP1, MDM4, FES, LYN, LHX4-AS1, FAM89A, RFXANK, PSAT1, ATP6AP1L, NFE2, PARP8, TGFB1, DENND10, H3P6, CCPG1,
NIBAN1, FMNL1, PRG4, IRAK4, MAX, ITIH4, ADPGK, NLRC4, FRY, LYRM1, UBXN2B, EEF1A1, BORCS7, GAS5, SNORD87, RNPC3, PSMA1, SPG21, INTS6L, SNORD49A, IDI2, USP15, MAPKAPK2, RNF166, CASS4,
SNHG8, UBE2E2, MYO1G, RGS14, RNH1, FGD3, ADCY7, DGAT2, FAR1, STXBP2, LOC100506679, PAPSS1, SDR39U1, MIR1909, GPSM3, CREG1, MSS51, ANKLE1, GIT2, SH3KBP1, RPS20, IRAG1, TXNDC12, DAZAP2, NIPSNAP3A,
INAFM2, BATF3, RNF187, ZNF561-AS1, APRG1, CEBPD, IKBKB, CCDC159, OAZ1, RSL24D1, SNAP23, PHKG2, RTN3, ARPC4, SIRT5, JAK3, LOC100507564, PTPN6, M1AP, SNAI3, DCAF4L1, RILPL2, FAM78A, SLC45A3, NPIPB3,
PCYOX1L, ITGA2B, STAR, SMIM3, FLJ44635, IL10RB-DT, NR4A2, VCF1, CNTD1, SLC75A1, FEM1A, GRK6, PTK2B, VASP, NKTR, NAA80, CTDSP1, POPDC2, WARS1, DALRD3, POGLUT1, STOM, SMIM19, MCMBP, RNASEK-C17orf49,
TRAF3IP3, APOL4, TMEM267, TRIM35, APOL6, SNHG29, BTF3L4, KIF21B, EIF4EBP3, RBM34, USP50, SEC24B-AS1, RAD23A, COLQ, IDNK, CHKB-CPT1B, ORMDL1, TRA2A, TRPM2, GAB3, ACRBP, CARS1, SLC39A3, UBE2E1, STK26,
ATP5F1EP2, RPS27A, PDSS1, CSGALNACT2, CHAC1, PFDN5, CCDC88B, TRABD, MICAL1, RHOU, C6orf163, ORAI1, CDIP1, GNRH1, TPST2, RSRP1, FAM219B, MATK, IKBKE, IKBKE-AS1, TMEM91, RAB4A, NPIPA5, TMC8, MRTFA,
LRIF1, PAG1, ZXDC, PUS1, LIMD2, SLC15A2, MT-TW, SNORD58C, EIF2D, DNAAF4-CCPG1, MAPK14, MT-TV, CATSPER3, ZCCHC3, LOC100130157, MED30, GNRHR2, LOC642441, AIMP1, ZNF559, GCH1, GNAI2, DENND10P1, RBIS, BAX,
PIGC, LIPT1, PXK, QTGAL, DOK1, EIF4E3, ALG13, NDUFB9, LINC00997, ZNF169, AOX2P, RABIF, ANKRD13D, ATP5MC2, RNF220, MYL5, RRS1, EIF2S2, NCSTN, C1QTNF3, OVGP1, LRCH4, TCEA1, TAS2R5, SLC11A1,
YARS1, SLC25A37, CCDC66, VN1R1, SLA2, ZNF407-AS1, TAPT1-AS1, MITD1, MGST2, SACM1L, PABPC1, PGLS, TAS2R14, RNASEK, FRAT2, PKD1L3, PRKCD, PIGY, NBEAL2, SH3BP2, LINC00852, MEF2D, CCNH, CEP63, MR1,
NT5M, MALAT1, RPS8, KLF2, SLC38A6, SPIN2A, SNORD36C, RHBDD1, DGKZ, ARHGAP45, TAFAZZIN, DNAJC25-GNG10, B9D2, SIAH2, FKBP8, MIR7-1, RPS24, ARMH1, MIR1181, LYST, RNF41, NHLH1, GRB2, NEK3, PECR,
INTS6-AS1, EVL, GNG5, ARHGEF6, GTF3A, NSA2, CFAP53, PPM1M, COX7A2L, UCN, MTRES1, CPAP, USP2-AS1, LARP7, TTLL1, MPHOSPH6, LOC286437, MYPOP, PCMTD1, OGT, MFNG, ABCA7, CHMP4A, BTG1, MIR106B,
SMIM7, INE2, NR2C2AP, LARS1, SNORD38A, LYPLAL1, EXOSC1, CHST12, ABHD1, ARPC5, MIR1182, STIMATE, CATSPERE, TBC1D10C, RIN3, CAT, CCDC146, MPG, SLC51A, SCIMP, EMILIN2, NDUFA13, MAU2, CEBPG, LINC01061,
UBE2W, PTPN18, LOC100130950, APAF1, RPL29, CTSZ, MID1IP1, DYRK4, SCARNA9, ANXA2R, PIWIL4, ATP6V1B2, KXD1, SLC12A6, COX20, RPS12, LOC100506538, CHD1L, ZNG1F, DEF6, DPH3, RASSF5, UBE2I, VPS36, EXOC6,
SEMA3F-AS1, WASHC1, EMP3, RNF44, ADSS2, RELL2, MIR4712, CMTM3, CRNDE, ECT2L, EIF3J, ST7L, CZIB, HIGD2A, TPT1, GPX1, MICU2, PHGDH, UQCRBP1, SPAG7, RPL23A, CARD8-AS1, PLAG1, RPL32, CD160,
ARHGAP4, PPP1R11, OPRL1, AKIRIN2, GPCPD1, SLC43A1, C10orf143, CAMTA2, SELPLG, LOC100505716, RPL31, LCP1, PDCD2, MT-TT, UBE2G2, EIF3H, CD99P1, FOXD2-AS1, PFDN2, CYRIB, ANAPC16, DCAF13P3, SNTB1, TAF12, LOC100507501,
MOB3A, SH2D3C, UBE2B, ZNF22, PHOX2A, DDX39A, SH3BP1, LOC100129931, PIK3CD, NKIRAS2, COMMD7, TOP1P1, TAPT1, TRIM27, HOMER3, HSPA6, CAP1, RARA, RPL11, GLRX2, ALDH1L2, SWSAP1, LINC01140, CCT6A3P, RANBP9,
IL6R, GRIN3A, SNORD54, SUMO1, FPGT-TNNI3K, MYB, TRERF1, ZMYM6, LOC100130691, LINC00342, NADSYN1, USF1, CACNB4, NLRC3, DNAJC10, MYBPC3, HCLS1, SNX32, ERV3-1, PKN1, MAN1C1, TMEM170B, ARPC5L, KYAT3, PLD1,
TAOK3, GABPB1-IT1, SRD5A3, RPS27L, MIR3654, MUM1, LOC286367, TPP1, GHRLOS, B3GAT2, MT-TE, FAM216A, ELP3, ATP6V1E2, SNORA13, RPL34, UBE2Q1, TAS2R20, RBM3, RAB3GAP2, C2orf42, RPS19, MKNK1, SHISAL2B, SNORA3B,
GIN1, VPS29, SMYD3, IRF5, MTIF3, CCNB1IP1, LOC100506114, FRG1, SLC25A28, LOC100507412, MASP2, MRPL54, RBM8A, EML3, BLOC1S2, ADGRA2, KLRA1P, VMO1, PRPF18, THEMIS2, SAP25, ACTR2, FLJ42351, OMA1, RPL30,
RPAIN, NDUFA12, LINC01023, CEBPA, TPK1, EXOSC8, ZNF524, UBLCP1, PNKD, DYSF, SNORA33, HEBP1, THAP1, CLEC4A, MDS2, SNORA68, AURKAP1, LOC100506486, XPNPEP1, CCDC59, ARRDC2, GATA2, SCOC-AS1, PSME3IP1, FCHO1,
HEATR4, CSK, KLRG1, MIR497HG, DISC1, MPP1, BBIP1, RPL13A, ANXA6, TLE4, ATP6V1F, RAB8A, FAM107B, SNORD14B, ZSCAN9, LSM1, LOC100129104, ZNF85, SPATA1, ZNF763, RNF122, RPL37, TNFRSF1B, ZFAS1, STON1,
FLACC1, KBTBD8, GSAP, CARD6, ARF1, TRIM21, PLP2, TMEM42, KRTCAP2, LRRC75A, FBXO4, NMI, PRR4, CNBP, CEBPZOS, COPE, COMMD6, SMARCD3, TTC31, LOC100287042, BRD3OS, MAP1LC3B, FNTA, MTM1, RPL37A,
COG2, TXN2, MKNK1-AS1, CNTRL, LINC01003, VPS28, PIGP, CHRNE, EIF3M, MT-CO2, MIR1254-1, MSH5-SAPCD1, KRI1, MIR9-3HG, FOXH1, TYK2, CARD19, GGPS1, NUP50-DT, TRAPPC2, ITM2C, FAU, GRK2, TRA2B, RPPH1,
SNRNP27, LOC728730, CCZ1, C9orf78, TOR2A, SIRPA, LOC93622, LGALS8, RAB4B, KRCC1, EIF1, RN7SK, ZSCAN26, ADAP2, BRICD5, NLRP9, PLAGL2, LOC100131655, IFTAP, SRSF5, MT-TN, TSC22D4, UXT, CRYBB2P1, ZNF337,
FPGT, SNORD89, BMF, WEE2-AS1, ZNF490, USP20, AKNA, NDUFAF4, PPP1R15B, PRPF39, IL10RB, LOC100506314, SRGAP2, RNF7, SERPINE3, COPS5, CHURC1, KIN, CFD, ARHGAP30, MSANTD2, RNR2, TMCC1-DT, NPIPA1, TSC22D3,
HYAL3, LINC00847, MYO15B, STK17B, RUMY1, U2AF1L4, RAP1A, CCDC92, RNF113A, RPL27A, RSU1, MRPL34, NIFK-AS1, JTB, GCNA, RPS13, MTHFD1L, ANKRD19P, KCNK6, TMT1B, MRPS25, PCBP1, ADAM1A, TMEM167B, AGAP6,
LOC283693, NUDT7, MT-TM, INSR, ITPR1, ERP29, CD37, LOC100508408, PTPRA, CATSPER2, LTAP1, CCND3, STK10, MLST8, SRSF11, ZNF213-AS1, PKD1P1, SERPINB1, CHTOP, MMP19, REEP4, ZNF518A, SNORD14A, TCTA, TTC7B,
CRBN, SESN1, TBXAS1, ZBTB48, SENP6, DECR1, TLR6, RASGRP4, ACKR2, LOC100506548, PPP1R18, DDIT3, SNORD35B, SUZ12P1, WBP1L, RPL35A, BACC1, CALHM2, MARS1, NUDT18, SNHG5, ZNF706, RPL13, TDRD3, LOC643387,
LINC00926, SUMO1P3, LSM8, ZDHHC6, MRPL23, ANKRA2, SOCS1, PCK2, PARL, FSAF1, RMC1, CORO7, SERPINB8, WWOX, MANBA, TIPRL, MBD4, ARAP3, FAM43A, NDUFS2, MIR3916, DEDD, BLMH, ANKRD44, TSSK3,
ERLIN1, NFATC1, SLC7A6OS, PIP5K1C, ARL8A, UFC1, SRA1, ZFP36, LOC441124, STAC3, PHF11, BBC3, SIGLEC10, TERF2IP, CLTCL1, PLPBP, IFFO1, CDC123, UBAP1L, DDX59, SNORD21, WSB1, GGA1, DIPK2A, HAX1,
ASH2L, WDR41, GATD3, PCED1A, LINC01530, TOGARAM2, EIF3E, CYB5R4, IER5, APBB3, LYG1, ORAI3, RP9, MSTO2P, RAB27A, NPFF, DRAM2, ZNF276, PPP1R8, FAM174C, MIR671, UXS1, ZNF197, GABPB2, CHST11,
PLPPR3, ZNF177, RECK, LOC100507557, RPL22L1, SLC2A9, MAP3K15, CDC42SE1, ASIC1, RWDD3, TMEM183A, SNORA27, ZNF671, SLCO3A1, RPL7, FAM151A, PPP1R9B, DELE1, RCHY1, USE1, GCSHP3, SEMA4D, ZNRF1, POU2F2, MRPL48,
SLC2A3, RAP1GDS1, FAM229A, ZNF514, KATNBL1, ANGEL2, PSMG2, CHIC2, MT-TS1, UBA7, CFAP210, ENTPD1, CCDC39, FAM184B, SNORA8, PTER, RNASEH2B, MAP2K2, RPL38, VHL, LRRC37B, RABL2A, USP3-AS1, FAH, ADAMTSL4,
SGF29, SFXN4, PAN3, PSMB8, WDSUB1, SNX11, IER2, CILP2, CTH, COMMD8, SS18L2, LSM7, PYCARD, CDKN2AIP, BNIP2, KCNJ5-AS1, SNURF, NAA38, TOMM20L, LOC100507487, RPS6KA2, MT-ND6, ARHGAP27P1, TESMIN, CAPG,
TSNAX-DISC1, AKAP8, TK2, SNRPN, TMEM81, SNORD52, SERINC4, MIR4263, SNORD4A, MRPL42, ITGB7, VAMP2, HVCN1, TRAPPC11, MAN2C1, SPMIP4, KHDRBS3, TTC16, ARPC4-TTLL3, TJAP1, FERMT3, SEMA4C, MTRNR2L1, LBR, SEC63,
EIF3F, RPS23, LOC100130856, CLK2, MYL12A, CERS5, SNORA31, TMX3, ITPRIP, MSH5, GATM, RAD9B, NSMCE3, ATP6V0B, RPL10A, TLR9, ZCWPW1, ZBED5, FBXO25, SNORA72, CACYBP, MXI1, ZNF516, ZBED3-AS1, NIPSNAP3B,
ZFP36L2, KLHDC1, SCAMP1-AS1, ZFTA, LDLRAD4, UTP11, OAF, RBM5, KCTD18, SNORD35A, C22orf15, STX10, BTF3, ZNF101, SNX2, KRABD5, LMO4, COMT, CHKB, WDR12, CTBP1, ARHGAP17, RPS25, SPCS3, RPL23,
FAM110A, VPS33B, MRPS21, LAMTOR2, LOC100506713, PHYKPL, ARHGEF2, SOCS2, ECHDC1, DCTN6, RBX1, TRIM4, PIK3AP1, FMO5, USP2, PRMT2IP, RMRP, GAS6-AS1, DOCK11, MED4, DDX60L, MEI1, MIR4761, PURA, LRRC69,
ZC3H11A, DGKA, SUSD6, FMO4, PTGS1, SMIM26, NAAA, ZBTB34, ACAP2, NUDT19, MRM2, ATG7, RPL22, PRR5, DLEC1, FLRT1, C14orf93, SEPHS2, SNORD102, HSH2D, RHCE, MLKL, TNFAIP8, LOC100289495, C15orf61,
APOBEC2, NOP53, SNORA73B, COQ8A, BLOC1S1, EPB41L4A-AS1, SLC25A19, HSPBAP1, ACTR3, BLOC1S1-RDH5, TTC14, ANKRD10, KCNAB2, RNF125, SCARNA13, SOWAHD, IGFLR1, HACE1, ZCCHC10, RNASET2, INPP5B, DCAF8, SLC25A25-AS1, ADM2, LOC202181,
MTHFD2, PNPLA6, ARL15, FTCDNL1, RPL14, EOLA1-DT, ATP5ME, NARS1, MIR548D1, DDB2, GARS1, NSRP1, TMEM68, SETDB1, CGREF1, TNFRSF13C, F12, RBM22, RNASEL, MPC1, CASP2, PDE7A, NAP1L1, CCNL1, CLEC2D,
TRNT1, CIAO2A, SESN2, GRIK1, DIAPH2, GOLGA7, SNHG16, GORAB, GCNT7, ARL6IP4, ZNF419, ARPC2, DEAF1, DNAJC8, MAFG, RPS29, BLOC1S4, NUDT3, ZBTB47, MT-ATP8, ALAS1, SLC37A2, LOC653160, ZNF493, ASMTL-AS1,
LOC100506544, INPP5A, POLR3C, ELL, EYS, ATP6V0E1, DGKD, CD83, SARNP, FAN1, STAT5B, CD68, SEC61B, ZYX, NME9, SLC35B3, NISCH, ISCU, RPL32P3, HAUS4, ARMC2, BCLAF3, WIPF1, MIR3198-2, COA5,
PET100, EIF5B, CCDC174, LRPAP1, PRDM12, NCKAP1L, RNF207, DEMA1, RNF2, TSLIG1, PNISR, CTSC, TAF10, CHFR, TMSB4X, CAMKK2, POLI, RNF181, TXNIP, MIR548AA1, MACROH2A1, ZNF266, SLC29A3, RMDN1, PCP2,
EFCAB12, SCAMP2, VPS16, ERMARD, LINC00294, SARAF, BRK1, OCIAD1, SNORA62, NRSN2-AS1, PPP1R7, CCT6B, ANKRD49, CYP20A1, RTRAF, AUP1, MT-TC, NDST2, CASP4, LONP1, SDHB, PUM2, CTSS, CCT8, ABCA17P,
POLR2K, RAB40C, FLT3LG, LLPH, GRB10, RPL18A, NFKBIL1, MYO18A, VMA22, MIR1279, YPEL5, FAAHP1, TPT1-AS1, ZNF230, SNORD65, AGA, PRR13, TPP2, LRRC37A2, RPL36A, DENND1B, CLK3, PTEN, RNF139, RNPEPL1,
CNOT7, INE1, SNORD76, CLIC1, LOC100129361, UBE2J1, USP3, RPLP2, ARHGEF3, KDM2B, GHITM, VMA21, NT5C2, LOC284600, MLLT10, SNX27, STYXL1, LOC100653247, LAMTOR3, IFNGR1, DAP3, LOC100131564, GK, RABGGTA, SCART1,
ARAP1, RNFT1, PSTPIP2, DAZAP1, MCTP1, PLD6, ZNF430, LOC283588, THAP9-AS1, HIGD1B, BID, NACA2, CAMK2G, TP53BP2, MRFAP1L1, USP48, STAT5A, MAZ, BEST1, SNORA48, TRIM38, LYRM9, RNPEP, GGACT, LAPTM5,
LOC100507577, PATL2, ZNF559-ZNF177, NXF1, ZNF385C, TRAF3IP2-AS1, DR1, GPBP1L1, B3GALT6, NOL8, PPP2CA, TIAL1, SLC31A1, CHMP7, CAPZB, CPQ, FUT4, MPZ, NOP58, COMMD3, SLC39A9, ARSB, SIRT6, BCLAF1, RPS11,
COX4I1, IL16, FCER1G, MYH11, MT-TY, NFKBID, LSM2, HINT1, EIF2S3, MT-ND4L, POLR1D, CNOT11, SEPSECS-DT, TSTD3P, TBCA, PCGF1, TBC1D15, LDLRAP1, MAN2A2, EAF2, PI4KAP1, ZNF195, CORO7-PAM16, UBALD2, USP21,
CCDC91, ZCCHC7, BMP8B, ZDHHC2, C6orf62, RBCK1, ZDHHC17, LAMB2P1, HGSNAT, B3GNT5, ABCC1, MED18, IST1, BMP8A, MIR1244-1, NIFK, LOC399491, MEAF6, ALG3, MTRF1, AVIL, ANTXR2, ENY2, ICAM3, CD14,
SCARNA2, HPF1, RINL, TEX22, COX19, SF3B6, RPL5, PAFAH2, SUB1, PRKX, BST2, OXA1L, ATXN3, XBP1

Gene set: OCI-AML5
Human acute myeloid leukemia cell line; established from the peripheral blood of a 77-year-old man with acute myeloid leukemia. (BRENDA Tissue and Enzyme Source Ontology, BTO_0004621)
